# negative regulation of division septum assembly

Organism: Candidozyma auris
Source: Gene Ontology annotations
Aspect: biological process
Evidence codes: IEA electronic annotation

Any process that decreases the frequency, rate or extent of division septum formation. division septum formation is he assembly and arrangement of a septum that spans the plasma membrane interface between progeny cells following cytokinesis.

Genes annotated directly (1):
- B9J08_003081: acts upstream of or within, IEA

Further genes annotated to more specific terms (1):
- B9J08_002497

Identifier: GO:0010974
Synonyms: negative regulation of division septum formation
Parent terms: is a regulation of division septum assembly; is a negative regulation of cell septum assembly
Regulates: negatively regulates division septum assembly
Child terms with annotated genes: negative regulation of mitotic division septum assembly (1)
